THIOPENTAL
Homo sapiens, DGIdb

Targets (11):
- CHRNA4 (cholinergic receptor nicotinic alpha 4 subunit): TEND, TdgClinicalTrial
- CHRNA7 (cholinergic receptor nicotinic alpha 7 subunit): TEND, TdgClinicalTrial
- FAAH (fatty acid amide hydrolase): TTD
- GABRA1 (gamma-aminobutyric acid type A receptor subunit alpha1): TEND, TdgClinicalTrial
- GABRA2 (gamma-aminobutyric acid type A receptor subunit alpha2): TEND, TdgClinicalTrial
- GABRA3 (gamma-aminobutyric acid type A receptor subunit alpha3): TEND, TdgClinicalTrial
- GABRA4 (gamma-aminobutyric acid type A receptor subunit alpha4): TEND, TdgClinicalTrial
- GABRA5 (gamma-aminobutyric acid type A receptor subunit alpha5): TEND, TdgClinicalTrial
- GABRA6 (gamma-aminobutyric acid type A receptor subunit alpha6): TEND, TdgClinicalTrial
- GRIA2 (glutamate ionotropic receptor AMPA type subunit 2): TEND, TdgClinicalTrial
- GRIK2 (glutamate ionotropic receptor kainate type subunit 2): TEND, TdgClinicalTrial
